Organism: Homo sapiens
Source: ChEA3 tissue library, heart
Content: genes co-expressed with the factor in samples of this tissue

Co-expressed genes (300):
STRN4, SCAF1, SMARCB1, PAK4, SF3A2, MLLT1, AGAP3, ZC3H3, REXO1, TEAD3, AGPAT1, ZNF512B, NECTIN2, CCDC97, RABL6, TELO2, CCAR2, BCAR1, PRPF19, PRRC2A, CRTC1, PTOV1, NUP62, POLDIP3, TAF6,
SCRIB, PCED1A, CPSF1, SLC25A6, PUF60, GTF2H4, DCAF15, PTDSS2, ARHGAP39, SMPD4, ATXN7L3, INTS1, CHERP, PIAS4, CIC, LRCH4, RPL29, INTS15, PGAP6, ADAT3, EDC3, BAG6, SEMA4C, CHMP1A, C1orf159,
PTMS, MLST8, SOX12, B4GALT3, TRAF7, LLGL1, PCGF2, XKR8, RARA, SLC25A5, PYGO2, RAVER1, XAB2, VARS2, KMT2B, HDGF, FOXP4, SARS2, RAB40C, SLC12A9, FBXL12, ANAPC2, SYNGAP1, NELFA, FAAP100,
LYPLA2, MAP1S, PNKP, MED22, RAI1, TRIM28, TCF3, DHX30, RNPS1, GPS1, RHOT2, NT5DC2, MAP2K2, SETD1A, KCTD15, RUSF1, TTYH3, TEAD2, GNB2, TNPO2, TOP3B, MVB12A, TRIR, WDR6, SUPT5H,
RNF44, DHX34, MGRN1, ADCK5, DLG4, BAP1, CSNK1D, RPUSD1, DPM2, FBXO46, DOT1L, RPL18, EIF3G, PRXL2B, RBM42, GIT1, PGAP3, ARF5, CNPY3, PEMT, APH1A, UNK, NISCH, EGLN2, CNOT3,
PIGQ, PPP4C, ZBTB12, CD2BP2, INPP5E, NME4, KATNB1, PRR12, ITPA, PSMD3, TRABD, MATCAP1, CXXC1, BACC1, MED15, AGER, QARS, TMEM94, PHRF1, UBA1, ATG4B, ADAMTS13, TAB1, RPL35, SLC75A1,
STARD3, TMEM9, EIF4H, SIN3B, CHTF18, CPSF7, COL18A1, ACD, SSBP4, SEPTIN9, TAF6L, HDAC10, WDR5, PRKD2, MED25, LRRC61, WDR18, PPP1CA, CTBP1, R3HDM4, UBALD1, DBN1, PPP1R37, GAK, ZNF598,
LMNB2, ZBTB48, MTG1, SRF, PCNX3, PRKAR1B, NELFB, SOX8, CENPT, SART1, RAB11FIP3, AP2A2, BAK1, NOC2L, DDX49, VARS1, GIGYF1, TBC1D13, AKAP17A, MAP2K7, ZFPM1, AGRN, PTPN23, FKBP8, MPND,
ARMC6, RFXANK, HNRNPUL1, SH2B1, NHP2, BICRA, ZNF48, SHC2, RTKN, LRFN4, RPL8, GET4, LRRC14, NT5C, COQ8B, NDOR1, FZD9, POLL, ZMYND19, DRG2, EIF4EBP1, SHKBP1, CUTA, PSMB4, ZNF787,
FAM32A, RPS5, H2AX, RING1, ZNF580, LRWD1, FSCN1, PBX2, ANO8, ZNF777, SEC24C, ALDH16A1, MAPK7, GIPC1, NACC1, AAMP, SZRD1, PHF13, PAGR1, CLASRP, SPATC1L, LRRC41, PIK3R2, INPPL1, TCEA2,
PRPF6, SNRPB, FGD1, MED24, BOP1, TADA3, BRSK1, POLD2, CYTH2, TBC1D10B, NRM, PRR5, RNF31, OTUB1, CADM4, FBXW9, PPP2R5D, PAFAH1B3, AAR2, CALM3, UBE2O, ARHGDIA, PALM, SURF2, TMEM132A,
KPTN, DXO, PPP6R1, NAT14, TRAPPC14, ITM2C, CDC34, ATAD3A, VPS25, FARSA, SNX12, ARF1, COASY, CD276, SERTAD3, EFTUD2, PRR14, WDR45B, TMEM141, IGHMBP2, GTPBP3, TEDC1, KLF16, SLC25A39, DEAF1

Transcription factor: ERF (ETS2 repressor factor)
